Organism: Homo sapiens
Source: Harmonizome dataset DepMap CRISPR Gene Dependency
Set type: cell line
Association: gene-cell line associations by sensitivity of cell line to gene knockdown
Measurement: relative cell proliferation

Genes (699):
ZBTB4, SIK1, HKDC1, RXFP3, NHLH1, TLE1, ANKS3, ALPI, CPVL, ALKBH6, GLIS3, FAM24A, SERPINA12, SLCO2B1, PSMB9, ATP2C2, KLK4, RNF126, CYP26B1, PDE7A, BDKRB1, NIPAL3, DPF1, KRTAP13-4, SPMAP2,
ZNF205, OR14I1, OR11H6, CNPY3, WNT10A, BMAL2, LRRC61, IL7R, HOXA7, SOX3, C9orf72, RP9, CD1E, RNASE1, PCBD1, PRKAG2, CFAP65, TSPYL1, S1PR2, GALC, NEK6, VAV3, MMP8, VAC14, RAB29,
SYT9, GNB3, AK7, RHPN2, NEUROG2, LHX5, PLA2G15, PCDHGA7, MAB21L4, PPP2R5E, ZNF133, BAIAP2L2, PCNX2, PCNX1, MOK, NEURL4, CYB5R2, TACR1, CYP26C1, ATOH7, BPIFA3, ZSCAN10, RBM46, TMC5, IMPA1,
CIDEC, MSL3, LCORL, HOXB2, ICAM2, DUSP15, DRC4, FCN2, DNAAF8, RNASE9, TEKT1, CRHBP, CYP1A1, IFNA17, PRRG4, RAB22A, DUOXA2, CPSF7, DPRX, OTP, MAPK7, THAP9, KCNN4, GPR12, GPBAR1,
OR6C2, ABCC11, AEBP1, OR5AK2, MRGPRE, DNAJC18, ICAM3, BAG6, RNF215, ANKRD62, USP54, RNF152, ARHGEF11, NAV2, ZNF442, RTN4RL1, KCTD21, KLHL20, PRKCI, SAXO1, TREML2, ZNF513, TEX36, CMTM2, ZRANB1,
COLEC11, LOXHD1, AMIGO1, LYZL6, SLC52A2, IRF9, PLOD1, CHD5, CYP2C8, FIG4, PRMT7, FRRS1L, GON7, HSPA12B, EFCC1, ZSWIM4, DMRT3, DUSP10, HTT, CYP4F22, ACOT12, SLC12A1, TMEM37, LASP1, NCOA5,
TCF7L1, SACK1H, CEP19, GPATCH3, STX6, LDAF1, G3BP1, KYNU, CBL, MEGF8, METRN, IPO4, EMC10, ATCAY, ECT2L, MOB3A, CASP10, CES4A, ABLIM2, STRADA, GPATCH2, TIGIT, LIPE, HSD3B1, NOTCH3,
TBC1D17, ZWILCH, C5orf63, VIPAS39, UBAC1, ZNF521, PRKACG, STARD10, CDH5, ITPR2, UNC45B, SLC45A2, PIN4, TMOD4, KCNMB2, LEMD1, MAGEA4, PCDHA13, SPG11, CORO7, EIPR1, NAIF1, GLTP, PRKCZ, OGFOD1,
KCNK9, ADNP, ZNF226, SPATA3, SLC25A25, PLCD1, TNS3, BARHL1, H3-5, GTSF1, PYCR3, MPDZ, LRRC59, IL5RA, CCL16, PRR14L, NECTIN4, CD180, RNASET2, PNLIPRP1, OR8S1, GLIPR1L1, ZSWIM8, CCDC166, C9orf50,
OR4D1, ST3GAL6, MYBPC2, EFHD1, CEP170B, ABCA8, ZGLP1, DAPK2, KIF15, BHMT2, ZFP90, ANGPTL5, SYNGR2, NRBF2, E2F2, HEATR5B, SLC12A6, SMAD6, MYH3, TRIM63, MLEC, TMEM273, CDK17, SPMAP1, RHBDF2,
WDR47, PTGFR, SLC30A3, GP1BA, SEMA3G, MNS1, TMEM127, USP34, OXR1, BAHD1, OSTM1, MRAP, PHF19, SLCO6A1, RAB40B, RFFL, HMGB2, THRSP, DHX29, PCDHGA6, TMEM54, ANKRD30A, GPR179, ATP12A, KLF7,
AGAP1, C5AR2, SLC52A3, NCR3LG1, KLK1, MRNIP, DNAAF9, UGT1A7, C6orf58, DENND6B, LRP1, MCC, OR10C1, TESC, IMPA2, MPI, CBX4, IHH, IP6K3, SZRD1, AMBP, TULP1, HERC2, EPS8L3, VCPIP1,
LRRC51, CALCOCO2, DENND4C, TBKBP1, ABITRAM, PALM3, CD53, CR2, KCNA7, ZNF20, TEAD4, PIAS4, CACUL1, CCDC106, TRPC6, NPVF, MAP3K13, B3GAT2, ARRB2, PPM1K, LEFTY1, GPR75, FABP12, RASGRP1, ZNF286A,
ITGB8, OLIG1, TP53BP2, HSD11B1, VPS8, TBC1D22A, ZNF627, TNXB, GNAQ, RMDN1, TK2, PTRH2, RAB5C, U2AF1L4, STK11, TMIGD1, CD300A, KCNH1, FMOD, CMTM5, FUZ, SCN8A, PDGFD, ACCS, PRIMA1,
MOGAT1, RGS13, BPI, PHOSPHO1, H2BW2, SMAD7, IFT122, TMEM63C, DNAH14, SLC30A10, FAM91A1, GSTM4, CCDC74B, UMOD, HBM, GFRA3, STOX2, BANF2, SLC8A1, GARRE1, DAGLA, FMNL3, GPSM2, HRH4, CAPN2,
RCVRN, CIDEA, HSD3B2, TCEAL2, TSC22D3, NT5C3B, MYBPH, PKN1, HSF2, CD151, MSLN, NEK4, HDGFL2, STK40, ACSBG1, HSF2BP, CACNB4, CFAP263, HAO1, HACL2, OR1J1, PTER, KLF1, LIG4, CCDC159,
OSBPL7, SNED1, MPPED1, L1TD1, DNAI2, POU2F1, QTRT2, CMTM8, KRTAP10-3, FLYWCH2, NMUR1, PWWP3A, KRT74, CHRNB1, PRR22, TPD52L2, TENM3, HNF1B, SLC5A2, EML4, PLEKHG4B, SLC2A10, TASP1, REV1, ZNF783,
LIMD1, PSRC1, TMPPE, CRYBA4, KRT79, OR1G1, HES2, PTGR1, CHRNG, FAM120A, TANK, TRAF4, COMT, PIK3R2, SPINK13, ARAP1, FEZ1, OR2T5, CELA2A, P2RX1, SIRT5, CAPN7, CAPSL, VMO1, MIB1,
LPCAT3, ZNF202, HOXB1, RASSF8, CSNK1G3, CSRP1, ZDBF2, KPNA2, ING2, PRDX1, OR10K2, EIF4EBP1, CYP1A2, DOLPP1, CRK, CPB2, OR6N1, AVP, SBK2, CIMAP3, PRDM14, LRRC38, CLPS, C16orf95, CFAP97D1,
PARD3, KPRP, BARX1, OR7C2, ZNF189, UGP2, PHYHD1, SUOX, GAMT, AP3S1, RNF39, PRUNE2, GLIS2, KHDRBS2, AKR1B15, ABCC3, BEND2, EFS, C21orf58, CNOT10, KLC1, ADGRL1, HBP1, ACOX3, ELOVL2,
UNKL, C22orf39, CLEC2L, RSPO4, GIGYF2, CLEC4G, CIMIP4, ELF3, OR51A4, NEMF, NKAPD1, ZBTB43, GGNBP2, BRMS1L, INSYN1, FAM204A, BHLHA15, KCNJ13, NSUN7, POTEH, ACADSB, PHLDA2, NPHP1, ARPC5, FAR2,
TCL1B, HS3ST5, AEBP2, SLC6A5, PNRC1, UPK1B, POMGNT2, METTL22, NHSL1, NPR1, OLIG3, GANAB, MARVELD2, AKR1D1, HTR7, ERBB3, PSD, STXBP6, SIGLEC8, EPG5, BAG5, TEX264, CSDE1, RGPD4, MAJIN,
CDCA7L, ALDOC, VSIG10, CCDC180, OR1Q1, NAPRT, SLC6A8, GSG1, RELB, DMBT1, FBXO11, CYP4X1, ZBTB42, SYNRG, LRRC14B, FAM20C, CEP85, GDPD5, GPR83, SNORC, LRRC8D, PLIN4, TPPP2, TCHP, CFAP44,
MAB21L3, DKK2, LCE3B, BDKRB2, LRRC4B, UCMA, ZNF804B, MICOS13, THY1, FGFR4, SACK1D, ZNF599, WNT9B, CBLN3, GABRP, RNASE4, LIN37, CCDC87, DTD1, TSACC, SLC16A13, C1orf162, ENTHD1, RAB1A, C1QTNF4,
ZSCAN25, TNFRSF1A, CFAP70, AANAT, TPPP3, MPPE1, MYO15A, ZNRF4, EPHB1, BZW2, SDC4, TRIM22, ALLC, ZXDB, HOXC9, PLPP7, RHOG, IZUMO2, NAP1L4, SOS1, TBC1D28, PMM2, VIL1, SULT2B1, FOXL2,
ARL4A, TM2D3, KDM4A, MPRIP, GAB2, ANKRD29, GPR137C, FGF9, C10orf53, FANCC, PEBP1, MBTD1, SCPEP1, GDF5, RHPN1, FGF20, LCE3C, LRFN1, ZBTB14, AFDN, PDE6B, STRN3, ERCC6L2, TGFBRAP1, PCCB,
INKA1, CROCC, CCNA1, MAGEA1, STRBP, CHSY3, GOLGA8N, KRT71, KLHDC4, NIPAL1, CBR3, PARD6B, SEBOX, DBNL, KIF2C, PRSS38, PLIN3, TMEM14C, THNSL2, SLC35G5, SIX3, CYP2W1, CWH43, CHST1, TM6SF1,
SLC41A1, AGBL1, DEFB119, ALG6, CHRM2, APBB2, CATSPERD, KCNC4, CD27, SERPINA4, ACP3, C2orf78, LOXL3, TMEM97, IQCE, CYP4B1, SLC5A1, KCTD16, UBQLN2, FYCO1, SPEM2, PDP1, DISP2, KCNV1

Gene list: SNU1079
cell line derived from biliary_tract (Cancer Cell Line Encyclopedia)
Link: https://depmap.org/portal/cell_line/ACH-000209
